Organism: Drosophila melanogaster
Source: Alliance of Genome Resources curated wild-type expression

Genes expressed here (13):
- Ntan1 (N-terminal amidohydrolase 1): (embryonic stage 16, in situ reporter) PMID:18296030; (embryonic stage 15, in situ reporter) PMID:18296030; 1 more
- ftz (fushi tarazu): (late extended germ band stage, in situ reporter) PMID:18296030; (embryonic stage 12, in situ reporter) PMID:18296030; 11 more
- zyd (zydeco): (embryonic stage 13, RNA in situ) PMID:18296030; (embryonic stage 16, RNA in situ) PMID:18296030; 2 more
- H15 (H15): (embryonic stage 16, in situ reporter) PMID:18296030; (embryonic stage 12, in situ reporter) PMID:18296030; 5 more
- svp (seven up): (embryonic stage 14, in situ reporter) PMID:18296030; (embryonic stage 15, in situ reporter) PMID:18296030; 2 more
- Nagk (N-acetylglucosamine kinase): (embryonic stage 13, RNA in situ) PMID:18296030; (embryonic stage 14, RNA in situ) PMID:18296030; 5 more
- naz (nazgul): (embryonic stage 15, in situ reporter) PMID:20980602; (embryonic stage 16, in situ reporter) PMID:20980602; 1 more
- fz3 (frizzled 3): (embryonic stage 14, in situ reporter) PMID:18296030; (embryonic stage 16, in situ reporter) PMID:18296030; 2 more
- bero (belly roll): (embryonic stage 14, RNA in situ) PMID:18296030; (embryonic stage 11, RNA in situ) PMID:18296030; 5 more
- moody (moody): (embryonic stage 15, RNA in situ) PMID:18296030; (embryonic stage 16, RNA in situ) PMID:18296030; 2 more
- repo (reversed polarity): (embryonic stage, immunohistochemistry) PMID:7768175
- fabp (fatty acid binding protein): (dorsal closure stage, RNA in situ) PMID:18296030; (embryonic stage 15, RNA in situ) PMID:18296030; 5 more
- pain (painless): (embryonic stage 16, RNA in situ) PMID:18296030; (embryonic stage 14, RNA in situ) PMID:18296030; 1 more

Structure: lateral intersegmental nerve root glial cell
Intersegmental nerve root glia that is located near the exit point of the nerve root. It develops from neuroblast NB7-4 (Beckervordersandforth et al., 2008).
Identifier: FBbt:00001306
Synonyms: intersegmental glial cell 2; ISG2; L-ISNG
Parent terms: is a intersegmental nerve root glial cell; is a ectodermal derivative
